Organism: Homo sapiens
Source: MSigDB 2026.2.Hs, Human Phenotype Ontology

Members (121):
- ABCA4 (ATP binding cassette subfamily A member 4)
- AGBL5 (AGBL carboxypeptidase 5)
- AHI1 (Abelson helper integration site 1)
- AHR (aryl hydrocarbon receptor)
- ARHGEF18 (Rho/Rac guanine nucleotide exchange factor 18)
- ARL2BP (ARF like GTPase 2 binding protein)
- ARL3 (ARF like GTPase 3)
- ARL6 (ARF like GTPase 6)
- BBS1 (Bardet-Biedl syndrome 1)
- BBS2 (Bardet-Biedl syndrome 2)
- BEST1 (bestrophin 1)
- C1QTNF5 (C1q and TNF related 5)
- CA4 (carbonic anhydrase 4)
- CC2D2A (coiled-coil and C2 domain containing 2A)
- CCND1 (cyclin D1)
- CDHR1 (cadherin related family member 1)
- CERKL (CERK like autophagy regulator)
- CFAP20 (cilia and flagella associated protein 20)
- CFAP418 (cilia and flagella associated protein 418)
- CHM (CHM Rab escort protein)
- CLN3 (CLN3 lysosomal/endosomal transmembrane protein, battenin)
- CLRN1 (clarin 1)
- CNGA1 (cyclic nucleotide gated channel subunit alpha 1)
- CNGB1 (cyclic nucleotide gated channel subunit beta 1)
- COQ8B (coenzyme Q8B)
- CRB1 (crumbs cell polarity complex component 1)
- CRX (cone-rod homeobox)
- CTNNB1 (catenin beta 1)
- CYP4V2 (cytochrome P450 family 4 subfamily V member 2)
- DHDDS (dehydrodolichyl diphosphate synthase subunit)
- DHX38 (DEAH-box helicase 38)
- EYS (EGF-like photoreceptor maintenance factor)
- FAM161A (FAM161 centrosomal protein A)
- FDXR (ferredoxin reductase)
- FSCN2 (fascin actin-bundling protein 2, retinal)
- FSD1L (fibronectin type III and SPRY domain containing 1 like)
- FZD4 (frizzled class receptor 4)
- GUCA1B (guanylate cyclase activator 1B)
- HGSNAT (heparan-alpha-glucosaminide N-acetyltransferase)
- HKDC1 (hexokinase domain containing 1)
- HLA-A (major histocompatibility complex, class I, A)
- IDH3A (isocitrate dehydrogenase (NAD(+)) 3 catalytic subunit alpha)
- IDH3B (isocitrate dehydrogenase (NAD(+)) 3 non-catalytic subunit beta)
- IFT140 (intraflagellar transport 140)
- IFT172 (intraflagellar transport 172)
- IFT43 (intraflagellar transport 43)
- IFT88 (intraflagellar transport 88)
- IMPDH1 (inosine monophosphate dehydrogenase 1)
- IMPG1 (interphotoreceptor matrix proteoglycan 1)
- IMPG2 (interphotoreceptor matrix proteoglycan 2)
- KIAA1549 (KIAA1549)
- KIZ (kizuna centrosomal protein)
- KLHL7 (kelch like family member 7)
- LRAT (lecithin retinol acyltransferase)
- LRP5 (LDL receptor related protein 5)
- MAK (male germ cell associated kinase)
- MERTK (MER proto-oncogene, tyrosine kinase)
- MFRP (membrane frizzled-related protein)
- NDP (norrin cystine knot growth factor NDP)
- NEK2 (NIMA related kinase 2)
- NF2 (NF2, moesin-ezrin-radixin like (MERLIN) tumor suppressor)
- NLRP3 (NLR family pyrin domain containing 3)
- NOD2 (nucleotide binding oligomerization domain containing 2)
- NOTCH3 (notch receptor 3)
- NR2E3 (nuclear receptor subfamily 2 group E member 3)
- NRL (neural retina leucine zipper)
- OAT (ornithine aminotransferase)
- OFD1 (OFD1 centriole and centriolar satellite protein)
- PCARE (photoreceptor cilium actin regulator)
- PDE6A (phosphodiesterase 6A)
- PDE6B (phosphodiesterase 6B)
- PDE6G (phosphodiesterase 6G)
- POMGNT1 (protein O-linked mannose N-acetylglucosaminyltransferase 1 (beta 1,2-))
- PRCD (photoreceptor disc component)
- PROM1 (prominin 1)
- PRPF3 (pre-mRNA processing factor 3)
- PRPF31 (pre-mRNA processing factor 31)
- PRPF4 (pre-mRNA splicing tri-snRNP complex factor PRPF4)
- PRPF6 (pre-mRNA processing factor 6)
- PRPF8 (pre-mRNA processing factor 8)
- PRPH2 (peripherin 2)
- RBP3 (retinol binding protein 3)
- RDH12 (retinol dehydrogenase 12)
- RDH5 (retinol dehydrogenase 5)
- REEP6 (receptor accessory protein 6)
- RGR (retinal G protein coupled receptor)
- RHO (rhodopsin)
- RLBP1 (retinaldehyde binding protein 1)
- RNU4-2 (RNA, U4 small nuclear 2)
- RNU6-1 (RNA, U6 small nuclear 1)
- RNU6-2 (RNA, U6 small nuclear 2)
- RNU6-8 (RNA, U6 small nuclear 8)
- RNU6-9 (RNA, U6 small nuclear 9)
- ROM1 (retinal outer segment membrane protein 1)
- RP1 (RP1 axonemal microtubule associated)
- RP1L1 (RP1 like 1)
- RP2 (RP2 activator of ARL3 GTPase)
- RP9 (RP9 pre-mRNA splicing factor)
- RPE65 (retinoid isomerohydrolase RPE65)
- RPGR (retinitis pigmentosa GTPase regulator)
- RPGRIP1 (RPGR interacting protein 1)
- SAG (S-antigen visual arrestin)
- SAXO6 (stabilizer of axonemal microtubules 6)
- SCAPER (S-phase cyclin A associated protein in the ER)
- SEMA4A (semaphorin 4A)
- SLC7A14 (solute carrier family 7 member 14)
- SNRNP200 (small nuclear ribonucleoprotein U5 subunit 200)
- SPATA7 (spermatogenesis associated 7)
- TBC1D32 (TBC1 domain family member 32)
- TMEM216 (transmembrane protein 216)
- TOPORS (TOP1 binding arginine/serine rich protein, E3 ubiquitin ligase)
- TREX1 (three prime repair exonuclease 1)
- TRNT1 (tRNA nucleotidyl transferase 1)
- TSPAN12 (tetraspanin 12)
- TTC8 (tetratricopeptide repeat domain 8)
- TUB (TUB bipartite transcription factor)
- TULP1 (TUB like protein 1)
- USH2A (usherin)
- VHL (von Hippel-Lindau tumor suppressor)
- ZNF408 (zinc finger protein 408)
- ZNF513 (zinc finger protein 513)

Gene list: HP_MACULAR_THICKENING
Macular thickening. Abnormal increase in retinal thickness in the macular area observed on fundoscopy or fundus imaging. [https://orcid.org/0000-0003-0986-4123]
Exact source: HP:0030498
